Transcription factor: NANOGP8 (Nanog homeobox retrogene P8)
Species: Homo sapiens
Database: ChEA3 tissue library, endocrine glands
Content: genes co-expressed with the factor in samples of this tissue

Co-expressed genes (300):
AC013404.1, RPL34P26, CTD-3131K8.1, TIMCCP1, MTND2P8, HMGB2P1, RP11-713C19.2, RPL5P20, NUFIP1P1, RPL21P3, RPL21P2, RPS10P20, KB-1247B1.1, GAPDHP27, RP1-49C23.1, RPL22P22, ADIPOR1P2, CCT5P2, TEX56P, EIF4A2P1, CALM2P4, SNRPEP3, RP11-778J16.2, CPO, DYNLL1P2,
RP11-152C15.1, AC002069.5, RP11-810D13.1, PDCL3P5, TBC1D3JP, NACAP5, CTC-463N11.1, RP11-401E9.3, RPS26P52, RPS12P23, HCRTR2, AC097711.1, KRT18P61, RP11-744D14.1, RP4-761I2.5, RPL21P112, KIR2DP1, OR4K3, RPL5P26, RHOXF1P3, OR52A4P, RP11-489C13.1, RP11-23B7.4, RPS27P26, SLC9B1P3,
RP11-38G5.3, RPL6P9, RPL23AP89, ALG1L10P, RP11-129H15.1, RP11-219I21.1, RP11-719L21.1, AC004066.2, RPL7AP57, RP11-731J8.1, MMP21, RPL37P25, GCSHP4, BTF3P4, RP3-455H14.1, PDCL3P1, ALG1L11P, TMSB15A, AC009963.6, VDAC3P1, HNRNPA1P64, RP11-182N22.7, PPIAP10, ATP6V0E1P2, RPA2P3,
RPL30P5, RPL7P48, PKP4P1, RP11-363I22.3, RPL21P116, RPL31P35, RP11-734E19.1, RBISP2, AC007899.3, RP11-93L14.1, VPS26AP1, CTB-2L9.1, C1DP5, RP1-6P5.2, RPS20P21, RP11-54D18.4, PTTG3P, SNRPEP5, RP13-228J13.5, RP11-402L1.12, RP11-489M13.1, RPL31P3, XXBAC-BPG34I8.3, RPL21P65, CROCCP1,
SMIM18, RP11-445P17.5, RPSAP27, RP1-273G13.2, AC105402.3, HNRNPDP1, RP11-395L14.17, AC006116.13, KIF4B, RP11-777B9.1, RP11-3K24.2, PIGFP1, PHB1P8, OR4A49P, HSPA8P18, RP11-166N6.3, RP11-611O2.2, AC010894.4, HMGB1P16, EPCIP, ZNF807P, BTF3P5, RPL7L1P8, RP13-88F20.1, RP11-697H10.1,
AC007618.3, UBE2C, NPM1P41, KLF3P1, RP11-332O19.2, RPL12P19, PABPC1P8, S100Z, RP4-566D2.1, TMPRSS11A, RPL7P46, CTC-209L16.1, PPIAP7, RP11-597K23.1, RPL7AP15, AC005795.1, RP11-417L14.1, NAT1, RP11-841C19.1, ADAM1A, OR7E125P, LSM3P2, CYP4A11, RP5-1174J21.2, RP11-488L18.1,
RPS20P24, CIB4, FAM86MP, ATP5PBP3, VDAC1P2, RP1-190J20.2, RPL36AP21, RPSAP39, TOX4P1, CTC-458A3.1, RPL23AP47, RP11-512F24.1, RAD1P1, ATP5MC1P4, NCAPGP2, RPLP1P13, HMGN2P35, RPL23P2, ZKSCAN4, ART1, RP11-54D18.2, NF1P9, CDC42P3, PLA2G1B, NACAP8,
RPS24P6, RP3-375P9.2, NLRP13, CTA-313A17.3, RPL7P27, AC087650.1, AC091654.7, DNAJA1P2, TROAP, RP11-488C13.1, TOMM20L, TRIM60, HMGB2, PSMC1P8, HMGN2P20, LDHAP5, RPL23AP46, MAGEA4, GTF2IP23, PIMREG, TMA16P1, RP3-445O10.1, RP11-1036F1.1, PTPRVP, ZNF582,
RPL35P3, HSPA8P4, RP5-878I13.1, ACTG1P16, RP4-796I17.5, RP11-561C5.4, CDK1, PBK, HNRNPA1P59, AC007238.1, ATP5PDP2, RP11-612J15.3, RPS4XP1, TMEM14A, RPS26P47, CTD-2193P3.1, CENPCP1, RP5-1052I5.2, AC016549.1, RP3-477M7.5, VSNL1, RPL23AP20, EIF2S3B, SETSIP, RPL27AP,
RPL29P7, GOLGA6L10, UBE2T, HNRNPA1P44, RP11-165N19.2, RP11-317N8.4, TPT1P6, RP11-295P9.2, RP11-83J16.3, BMS1P15, RP5-882O7.4, CALM2, CACYBPP1, PRSS55, RUMY1, IGLV5-52, CDKN3, AC013429.5, HNRNPA1P45, RPL13AP23, OSTCP4, PRR9, RPRM, RP11-697N18.1, RPL7AP73,
AP000866.1, SLC24A5, RP11-64K12.1, ATP23, MZT1, HMGN2P31, PLPPR1, CREM, CKAP2, RP11-58A11.2, GAPDHP69, RP3-382I10.7, CDCA3, RP11-214N15.5, EIF4A1P2, PGK1P2, RP11-51F16.9, RPS3AP4, RP11-851M3.1, AC020983.5, CKS1B, RNF216P1, CDK5, RSPH14, TMEM26,
CTB-134H23.2, RP11-757H14.2, ARL6IP1P2, LPA, CHCHD2P6, RP11-20L24.1, CCNB1, HSPE1P7, RP11-307P22.1, RPL21P24, RP11-341D18.6, DPY19L2P4, ATP5PDP1, KPNA2, CFAP96, CENPA, RP11-214N16.2, IL1R2, PIGF, RALYL, RP11-466F5.9, CKS2, NDUFB5P1, HOXA4, RP11-140L24.4
